Organism: Homo sapiens
Source: Enrichr library Rummagene transcription factors
Set type: gene sets mined from supplementary tables of open-access papers
Resource: https://rummagene.com/

Genes (300):
ABCC2 ABCC8 ABO ACSL5 ACTG2 ACTN2 ADAMTS13 ALDH1A2 AMIGO2 ANKK1 ANKRD13B ANKRD35 ANLN AOX1 ARC ARHGAP11A ARMH1 ASB2 ASPM ATAD5 ATP1A2 BCO2 BUB1 BUB1B CA14
CA4 CALML3 CASQ1 CCDC39 CCDC69 CCDC74A CCDC74B CCN5 CCN6 CCNA2 CCNE2 CD177 CD207 CDC20 CDCA2 CDCA3 CDH22 CDK1 CDKN3 CDT1 CENPA CENPE CENPF CFB CFTR
CH25H CHRDL2 CKAP2L CLCA4 CLDN10 CLDN5 CNGA1 CNIH2 CNN1 COL23A1 COL28A1 CPA1 CPT1B CRIP3 CRISP2 CSF3 CSMD3 CX3CL1 CXCL1 CXCL2 CXCL3 CYP4X1 DEPDC1B DES DGAT2
DHRS2 DIAPH3 DLX4 DMBT1 DNA2 DNAH6 DNAJB13 DNMT3B DSG3 DUSP15 EME1 ENDOU ERCC6L ERN2 F3 FADS2 FAM107A FAM170A FANCA FANCB FANK1 FGF17 FOSL1 FOXA3 GALNT9
GDF5 GFAP GINS1 GJB6 GNMT GPAT2 GPR137C GPR152 GPR19 GPX3 GRB14 GRIA4 GRIK3 GRM4 H3C13 H3C14 H3C15 H4C1 H4C11 H4C12 H4C13 H4C14 H4C15 H4C16 H4C2
H4C3 H4C4 H4C5 H4C6 H4C8 H4C9 HBEGF HELLS HES6 HHATL HMGB2 HMMR HOXA3 HOXA4 HPX HSPB8 IL17B IL27RA IL6 INSC IP6K3 IQUB JPH2 KCNAB3 KCNK10
KCNK3 KCNMB1 KCNS1 KIAA0319 KIF14 KIF15 KIF20A KIF23 KIFC1 KRT13 KRT14 KRT5 LBX2 LEAP2 LHFPL4 LRFN2 LRGUK LRRTM1 LRRTM4 LTF MAB21L1 MAD2L1 MAOB MAPK15 MELK
MGAT3 MIA MKI67 MND1 MPPED1 MPZ MSLN MSTN MUC4 MYBPC2 MYH11 NCAPG NCAPH NECAB1 NEK10 NEK2 NGFR NHERF4 NIPAL4 NKAPL NUF2 NUSAP1 ODAD4 OLFM4 OXGR1
PACRG PBK PCP4 PDLIM4 PDZRN4 PGM5 PHLDA1 PLAAT5 PLCL1 PLIN1 PLK1 PLK4 PLP1 PNCK POF1B POLQ POU2F2 PPARGC1A PPP1R16B PPP1R1A PTGFR PTGS2 PTTG1 PTTG2 PTTG3P
RAD51 RAD54B RADIL RASL11A RBM20 RDM1 RHBG RIMS3 RNF128 RSPO3 RUMY1 RUMY2 RUMY3 RUMY4 RYR1 SAA1 SAA2 SACK1E SCN2B SELE SEMA6D SERPINA3 SERPINB5 SEZ6L SGCA
SGK2 SIGLEC10 SIGLEC11 SIGLEC16 SKA3 SLC25A27 SLC2A4 SLC46A2 SMC1B SNX32 SOCS3 SPAG5 SPAG8 SPC24 SRD5A2 STAC STC2 TCAP TENT5B TEX19 TFAP2E TGM5 TMPRSS5 TNC TNFRSF10A
TNFRSF10B TNFRSF10C TNFRSF10D TNNC1 TNNI1 TNNI2 TOP2A TPX2 TSNAXIP1 TTC23L TTK TUBA3C TUBA3D UBE2S UBXN10 UCN UHRF1 ULBP1 ULBP2 ULBP3 USH2A WDR93 XIRP1 XKR4 XRCC2

Gene set: PMC7594423-12915 2020 895 MOESM13 ESM.xlsx-Table S6C-Table S6C - Differentially Expressed Genes Shared Between BRCA TRIM25 Amp And PRAD CIC Del CIC
Study: PMC7594423
